glutamate receptor signaling pathway (GO:0007215)
Caenorhabditis elegans, WormEnrichr library GO Biological Process AutoRIF

Set type: genes linked to the term through PubMed papers that mention both

Genes (68):
glr-2, F44E2.3, acr-2, daf-8, mgl-2, unc-7, vab-1, sol-2, hsp-70, vglu-2, eat-4, unc-43, skn-1, unc-116, cni-1, age-1, ppk-1, daf-7, gpa-11, cmk-1, F46C5.9, glc-3, nlp-1, itr-1, dbl-1,
glr-5, ins-1, xbp-1, rpm-1, dnj-17, dop-2, ptl-1, npr-18, nmr-1, rab-5, aat-1, daf-14, unc-25, daf-16, egl-9, pmk-1, dlk-1, klp-4, crh-1, ckk-1, npr-9, glr-1, gpb-2, mod-5, avr-14,
swip-10, daf-3, sol-1, mgl-1, mgl-3, vglu-3, ser-5, glt-3, crt-1, casy-1, nlp-9, mpk-1, daf-1, ser-7, lig-4, unc-11, nmr-2, gar-3
